Organism: Homo sapiens
Source: Harmonizome
Statements describing functions of genes distilled from biomedical publications

aag8: MAP2K7, SIGMAR1
synthetized: CHEK1, IAPP
reve: ITGA2B, ITGB3
brek: LMTK2, MYO6
neucleotide: CCL2, CCR2, MPZ
ebsdm: KRT14, KRT5
pseudoviruses: CD209, CLEC4M
btreated: RHOA, RND3
pgl2: LONP1, SDHA, SDHAF2, SDHD
cd47iap: CD47, ITGA5, ITGB1
p63mediated: HDAC1, HDAC2, TP63
autoreceptor: DRD2, HTR1A, NTS
suhexiang: APP, PSEN1
plvdac: ESR1, VDAC1
arexpressing: AR, CBX1, DDB2, PPARGC1A
pdzcontaining: CD6, SNX27
overal: ERCC1, KLK3, RBM3, VEGFA
affin: JUN, PTN
lmo2induced: LMO2, TCF3
arg183: GRM2, POLB
dro1: CCDC80, NCOA3
glu69negative: BTNL2, HLA-DRB1
dhhc8: ZDHHC5, ZDHHC6, ZDHHC8
c2domain: ALOX15B, F10, F5, TPTE2, TRPM7
brca1rap80: BABAM1, BRCA1, UIMC1
dg75: CD40, IL4, TRAF3
psors2: CARD14, HLA-C
usp47: POLB, USP47
  ubiquitin specific peptidase 47.  (NCBI Entrez Gene Database, 55031)
opener: ARRB1, CASR, CYTH2, HSPA5
expressers: ABCB1, CYP3A5, ERG, FOXO3

Collection: GeneRIF Biological Term Annotations
